# amino acid:sodium symporter activity

Organism: Homo sapiens
Source: Harmonizome dataset GO Molecular Function Annotations 2023
Set type: molecular function
Association: gene-molecular function associations from curated gene annotations
Measurement: association by literature curation

Catalysis of the transfer of a solute or solutes from one side of a membrane to the other according to the reaction: amino acid(out) + Na+(out) = amino acid(in) + Na+(in). (Gene Ontology, GO_0005283)

Genes (19):
- SLC1A1 (solute carrier family 1 member 1)
- SLC1A2 (solute carrier family 1 member 2)
- SLC1A3 (solute carrier family 1 member 3)
- SLC1A6 (solute carrier family 1 member 6)
- SLC1A7 (solute carrier family 1 member 7)
- SLC38A1 (solute carrier family 38 member 1)
- SLC38A2 (solute carrier family 38 member 2)
- SLC38A3 (solute carrier family 38 member 3)
- SLC38A4 (solute carrier family 38 member 4)
- SLC6A1 (solute carrier family 6 member 1)
- SLC6A11 (solute carrier family 6 member 11)
- SLC6A12 (solute carrier family 6 member 12)
- SLC6A13 (solute carrier family 6 member 13)
- SLC6A14 (solute carrier family 6 member 14)
- SLC6A15 (solute carrier family 6 member 15)
- SLC6A18 (solute carrier family 6 member 18)
- SLC6A20 (solute carrier family 6 member 20)
- SLC6A6 (solute carrier family 6 member 6)
- SLC6A7 (solute carrier family 6 member 7)

Link: http://amigo.geneontology.org/amigo/term/GO:0005283
